Organism: Homo sapiens
Source: ChEA3 tissue library, colon
Content: genes co-expressed with the factor in samples of this tissue

Co-expressed genes (300):
GABRQ, RP11-21I4.3, RP11-281P11.1, MAGEB2, AATF, CHD5, RP11-475I24.1, CCNE1, SF3B2, DDX46, TNNT1, CTD-2287O16.3, DDX42, RP6-99M1.1, RP11-156G14.6, GBX1, AC005255.3, DNMT1, LYAR, RP11-451F20.1, RNF182, GTPBP4, RP11-365P13.6, TIMELESS, HNRNPM,
RP11-673C5.1, SRP68, CDC6, CCT8, HSP90AB1, BMS1, ALYREF, TAFA3, EZH2, MKI67, RPA1, XRCC6, NAT10, EXOSC9, RP13-685P2.7, M1AP, MEIOSIN, FRMD5, ABHD10, POLR3G, CLSPN, STIP1, SSRP1, FTSJ3, UTP18,
SAFB, SLC27A6, PARP2, TEX36, MCM4, FAM3C2P, KPNB1, SNRNP200, RP11-382A18.3, AL031664.1, RP11-17P16.2, SMN2, RP11-242D8.3, B4GALNT1, SYTL3, PSMC3IP, POLR3D, CBX1, POP1, PDP1, RPL39P3, RP1-27O5.3, MYBL1, AC004383.3, ANKRD40,
MCMBP, SHOX2, SUPT16H, ATP4A, DNTTIP1, PRPF8, NCAPG, UHRF1, RP11-57B24.1, HSP90AA1, RAD23B, RBP7, POLR2KP1, MTNAP1, EIF3A, PPAN-P2RY11, AHSA1, AC068134.10, DIRAS1, RFC4, MYH15, CTC-554D6.1, METAP2, MAGEA2, MRPS23,
CHAF1A, TSSK5P, NKX6-1, MCM3, FXR1, CCT7, FAM24A, LINC00431, EXO1, FAF2, GTSF1, PBK, PARP1, SUMO2, CCNG2P1, GNAT2, COX6CP1, TYMS, CDK2, EME1, LSM12P1, HNRNPD, TWNK, DDX1, RPL18AP7,
AMZ2, MTHFD1L, TSR1, SLC39A6, NOP14, AKAP12, PNPLA5, ANKRD11, TCP1, SAE1, UNC13A, PRRT4, NT5C3B, MAGEB17, LMNB2, FEN1, NME1, MCM10, HOXC9, RP11-887P2.3, PRR23D1, CCDC137, TUBGCP3, CACYBP, PLCXD2,
UBE2O, ELOCP18, AC000041.8, NUCLEOLIN, C1QBP, SNW1, MCIDAS, SART3, HMGB2, MYH16, PRR23D2, RUVBL1, RP11-445O16.2, CTD-2555K7.1, MCM6, CYP24A1, HMGB1P5, NCAPD3, CDH22, E2F6P3, FKBP4, SLC10A4, KRTAP2-5P, NCAPH, PDCD11,
NOC2L, EZR, RP11-155G14.5, PPP2R2C, SLC35F3, RP11-365F18.6, RANP4, PDCD2, GHC-210E9.2, RUMY3, UBFD1, RP11-815I9.5, KHSRPP1, LHX2, GOLGA8K, DHX33, FUBP3, PRMT5, RP11-463D19.2, GJA3, SHCBP1, HMGXB4, RP11-28B23.1, CYB5D1, ZDHHC20P1,
TAF9P3, AC005237.2, ARL14EPL, NUP188, PCGF6, PSMC5, PSMC1, USP39, TRIM37, TXNRD3, GCSH, TCOF1, HCN4, PPP1R1C, PWP2, SULT4A1, AC009299.5, TYW3, MRPL45, GPR3, NALF2, AC008268.2, KCNK13, PPM1G, RBMXL2,
HNRNPA2B1, MDC1, AC027612.1, RASGEF1A, FAM241B, GFY, RP3-408N23.4, OTX1, KIF2C, NEIL2, PSIP1, ONECUT3, SERBP1, SMS, QSOX2, RP11-816B4.1, WNT16, TAF1A, PPRC1, CDCA5, C22orf46P, RP11-564D11.3, GRPEL1, UNG, NCAPG2,
GPATCH4, ZWINT, DSCC1, TEX19, MRM3, RUVBL2, RPS6KB1, CCT3, POMGNT2, ILF2, E2F3, FUBP1, CCNB3, AP000275.65, AC005363.9, LMX1B, STMN1, EIF1AD, LDHB, MYEOV, AACSP1, ARHGAP11A, ENO1, DPY19L1, SRRM5,
RP11-305F5.2, PES1, UPF3B, LRRC42, FOSL1, ABCF2, SIX4, SF3A3, RPA2, HNRNPR, RP1-125I3.4, CDCA4, ADAM21P1, MAK16, TMEM221, ACTR5, WDR3, KIF23, CH17-38B12.4, PRMT1, PAK1IP1, PWWP3B, HNRNPU, RP11-381E24.1, PRPF4

Transcription factor: ZBED2 (zinc finger BED-type containing 2)
